GO term: amino-acid betaine transmembrane transporter activity
Species: Pseudomonas aeruginosa PAO1
Database: Gene Ontology annotations
Description: Enables the transfer of betaine from one side of a membrane to the other. Betaine is the N-trimethyl derivative of an amino acid.
Identifier: GO:0015199
Synonyms: betaine transmembrane transporter activity
Parent terms: is a quaternary ammonium group transmembrane transporter activity; is a modified amino acid transmembrane transporter activity
Child terms with annotated genes: glycine betaine:proton symporter activity (1); ABC-type glycine betaine transporter activity (5)
Aspect: molecular function
Evidence codes: IBA biological aspect of ancestor

Genes annotated directly (1):
- PA4990 (SMR multidrug efflux transporter): enables, IBA

Further genes annotated to more specific terms (6):
PA2761, PA2762, PA3891, PA5291, PA5376, sdaB
